AP2M1 (Homo sapiens): relations recorded in curated interaction databases

AP2M1 interacts with AAK1 (IntAct/BioGRID) [PMID 19380743, 24189400, 25852190, 26186194, 28514442, 33961781 and 1 more]; AATK (IntAct/BioGRID) [PMID 35384245]; ABCB11 (BioGRID) [PMID 22262466]; ABCC2 (BioGRID) [PMID 31316180]; ABL1 (BioGRID) [PMID 19380743]; ACACA (BioGRID) [PMID 19380743]; ACAP2 (BioGRID) [PMID 35831314]; ACE2 (IntAct/BioGRID) [PMID 33436498, 34709727]; ACP2 (IntAct) [PMID 37100772]; ACTB (IntAct/BioGRID) [PMID 19380743, 26496610]; ADRA1B (BioGRID/HPRD) [PMID 12644451]; ADRB2 (BioGRID) [PMID 28388416]; AGR2 (BioGRID) [PMID 30575818]; AGTR1 (IntAct/BioGRID) [PMID 28298427]; AHCY (IntAct) [PMID 28877994]; AHSA1 (BioGRID) [PMID 35271311]; AKAP11 (IntAct/BioGRID) [PMID 26186194, 28514442, 33961781]; AMER1 (IntAct/BioGRID) [PMID 26186194, 28514442, 33961781]; AMPH (IntAct/BioGRID/HPRD) [PMID 17762867, 28514442, 33961781]; ANKRD28 (IntAct/BioGRID) [PMID 19380743, 26186194, 28514442, 33961781, 35271311]; ANKRD52 (BioGRID) [PMID 26186194]; ANLN (IntAct/BioGRID) [PMID 26496610, 31586073]; AP1B1 (IntAct/BioGRID) [PMID 7593184, 19380743, 24189400, 26186194, 26344197, 28514442 and 1 more]; AP1G1 (IntAct/BioGRID) [PMID 7593184, 10747088, 26186194, 28514442, 33961781]; AP1G2 (IntAct/BioGRID) [PMID 26186194, 28514442, 33961781].
AP2M1 interacts with AP1S1 (IntAct/BioGRID) [PMID 26186194, 28514442, 33961781, 35831314]; AP1S2 (IntAct/BioGRID) [PMID 26186194, 28514442, 33961781]; AP1S3 (IntAct/BioGRID) [PMID 26186194, 28514442, 33961781]; AP2A1 (IntAct/BioGRID) [PMID 19380743, 24189400, 26186194, 26344197, 28514442, 33961781 and 1 more]; AP2A2 (IntAct/BioGRID) [PMID 19380743, 24189400, 26186194, 26344197, 28514442, 33961781]; AP2B1 (IntAct/BioGRID/HPRD) [PMID 9341158, 12086608, 16189514, 19140243, 19380743, 20603002 and 9 more]; AP2S1 (IntAct/BioGRID) [PMID 19380743, 24189400, 26186194, 26344197, 28514442, 33961781 and 1 more]; APC (IntAct/BioGRID) [PMID 26186194, 28514442, 33961781]; AQP4 (BioGRID/HPRD) [PMID 11742978]; ARFGAP1 (IntAct/BioGRID) [PMID 28514442, 33961781]; ARHGAP18 (BioGRID) [PMID 35271311]; ARRB2 (BioGRID/HPRD) [PMID 17666399, 17984062]; ATG16L1 (BioGRID) [PMID 20639872, 30196744]; ATG9A (IntAct/BioGRID) [PMID 24603492, 27934868, 33436498, 34799561, 37100772, 37219487]; ATXN1L (BioGRID) [PMID 16713569]; ATXN2L (BioGRID) [PMID 24189400]; B2M (IntAct) [PMID 37100772]; BAIAP2L1 (IntAct) [PMID 37219487]; BAP1 (BioGRID) [PMID 35446349]; BCL2L1 (BioGRID) [PMID 27684187]; BCR (IntAct/BioGRID) [PMID 19380743, 24189400, 26186194, 28514442, 32203420, 33961781]; BDKRB2 (IntAct/BioGRID) [PMID 28298427]; BIN1 (HPRD) [PMID 17762867]; BIRC3 (BioGRID) [PMID 30948266]; BMI1 (IntAct/BioGRID) [PMID 34316702].
AP2M1 interacts with BMP2K (IntAct/BioGRID) [PMID 19380743, 26186194, 28514442, 33961781, 36736316]; BMPR1A (BioGRID) [PMID 27684187]; BRD4 (BioGRID) [PMID 32416067]; BRD7 (BioGRID) [PMID 30940648]; C10orf88 (BioGRID) [PMID 33961781]; C1orf226 (IntAct/BioGRID) [PMID 26186194, 28514442, 33961781]; C1orf35 (IntAct/BioGRID) [PMID 32296183]; C9orf78 (BioGRID) [PMID 35241646]; CACNA1A (IntAct/BioGRID) [PMID 21078624]; CALCOCO1 (IntAct/BioGRID) [PMID 26186194, 28514442, 33961781]; CAP1 (BioGRID) [PMID 35831314]; CAPZA2 (IntAct/BioGRID) [PMID 26496610]; CCDC32 (BioGRID) [PMID 33961781]; CCNF (BioGRID) [PMID 33729478, 36114006]; CD22 (BioGRID/HPRD) [PMID 12646615]; CD2BP2 (BioGRID) [PMID 34133714]; CD5 (IntAct) [PMID 14707061]; CDC14A (BioGRID) [PMID 28675297]; CDH1 (IntAct/BioGRID) [PMID 24189400]; CDH3 (IntAct/BioGRID) [PMID 24189400]; CDK11B (BioGRID) [PMID 21988832]; CEP63 (IntAct/BioGRID) [PMID 30021884]; CFTR (IntAct) [PMID 36012204]; CHD8 (IntAct/BioGRID) [PMID 26186194, 28514442, 33961781]; CHRDL1 (IntAct/BioGRID) [PMID 30021884].
AP2M1 interacts with CIT (BioGRID) [PMID 31586073]; CLDN2 (IntAct) [PMID 34964704]; CLEC4M (BioGRID) [PMID 12621057]; CLINT1 (IntAct/BioGRID) [PMID 19380743, 28514442, 33961781]; CLK2 (BioGRID) [PMID 34133714]; CLMN (BioGRID) [PMID 33961781]; CLTA (BioGRID) [PMID 35271311]; CLTB (IntAct/BioGRID/HPRD) [PMID 17762867, 26496610, 35271311]; CLTC (IntAct/BioGRID) [PMID 19380743, 26496610, 34964704]; CNOT4 (BioGRID) [PMID 35831314]; COLEC12 (IntAct/BioGRID) [PMID 26186194, 28514442, 33961781]; CORO1C (BioGRID) [PMID 19380743]; CORO7 (BioGRID) [PMID 16905771]; CRK (IntAct/BioGRID) [PMID 19380743]; CRY1 (IntAct/BioGRID) [PMID 26186194, 28514442, 33961781]; CRY2 (IntAct/BioGRID) [PMID 26186194, 28514442, 33961781]; CSNK2B (BioGRID) [PMID 21988832]; CTIF (BioGRID) [PMID 29395067]; CTLA4 (BioGRID/HPRD) [PMID 9200449, 9812899, 11583591]; CTNNB1 (IntAct/BioGRID) [PMID 24189400]; CTNND1 (IntAct/BioGRID) [PMID 24189400]; CTTN (IntAct) [PMID 28877994]; CUL2 (BioGRID) [PMID 35831314]; CUL3 (IntAct/BioGRID) [PMID 21145461, 35563538]; CXorf51A (BioGRID) [PMID 32296183].
AP2M1 interacts with CXorf51B (IntAct/BioGRID) [PMID 32296183]; CYLD (BioGRID) [PMID 31067453]; DAB2 (BioGRID/HPRD) [PMID 11247302, 22323290]; DBN1 (IntAct/BioGRID) [PMID 26496610]; DCAF1 (BioGRID) [PMID 26186194]; DCX (HPRD) [PMID 11591131]; DDR2 (IntAct/BioGRID) [PMID 35384245]; DDRGK1 (BioGRID) [PMID 32807901]; DDX39B (BioGRID) [PMID 27684187]; DDX3X (BioGRID) [PMID 19380743]; DDX47 (BioGRID) [PMID 26344197]; DDX6 (BioGRID) [PMID 19380743]; DENND1A (HPRD) [PMID 17762867]; DGKI (BioGRID) [PMID 26344197]; DIMT1 (BioGRID) [PMID 27684187]; DNAJC6 (BioGRID) [PMID 28675297, 33961781]; DNMT3B (IntAct) [PMID 37219487]; DPPA2 (IntAct/BioGRID/HPRD) [PMID 16189514]; DPYSL2 (BioGRID) [PMID 35831314]; DVL2 (IntAct/BioGRID/HPRD) [PMID 16189514, 31340145, 31515488, 36398662]; EAF1 (IntAct/BioGRID) [PMID 32296183]; ECT2 (BioGRID) [PMID 31586073]; EEF1A1 (BioGRID) [PMID 19380743]; EFTUD2 (BioGRID) [PMID 28515276]; EGFR (IntAct/BioGRID) [PMID 20029029, 23956138, 24067654, 24189400, 24797263, 25754235 and 4 more].
AP2M1 interacts with EHD2 (BioGRID) [PMID 15182197]; EIF1AD (IntAct/BioGRID) [PMID 32296183]; EP300 (BioGRID) [PMID 33742100]; EPHA2 (BioGRID) [PMID 23874206]; EPN1 (IntAct/BioGRID/HPRD) [PMID 17762867, 26186194, 28514442, 33961781]; EPRS1 (BioGRID) [PMID 35831314]; EPS15 (IntAct/BioGRID/HPRD) [PMID 17762867, 19380743, 24189400, 26186194, 28514442, 33961781 and 1 more]; EPS15L1 (IntAct/BioGRID) [PMID 24189400, 26186194, 28514442, 33961781]; ESR1 (IntAct/BioGRID) [PMID 21182205]; EZH2 (BioGRID) [PMID 36517590]; F8 (BioGRID) [PMID 17666399]; FAIM (BioGRID) [PMID 32015347]; FAM199X (BioGRID) [PMID 26186194]; FAM90A1 (IntAct/BioGRID) [PMID 32296183]; FASN (BioGRID) [PMID 19380743]; FCHO2 (IntAct/BioGRID) [PMID 24189400, 26186194, 28514442, 33961781]; FGFR1 (IntAct/BioGRID) [PMID 35384245]; FLNA (IntAct/BioGRID) [PMID 26496610]; FMR1 (IntAct) [PMID 31413325]; FN1 (IntAct/BioGRID) [PMID 19738201]; FURIN (BioGRID/HPRD) [PMID 10593987]; FXR1 (IntAct/BioGRID) [PMID 21653829, 29395067]; FXR2 (IntAct/BioGRID/HPRD) [PMID 16189514, 31515488, 34133714]; G6PD (BioGRID) [PMID 35831314]; GAK (IntAct/BioGRID/HPRD) [PMID 12010461, 26496610].
AP2M1 interacts with GAPDH (BioGRID) [PMID 19380743]; GARS1 (BioGRID) [PMID 35831314]; GFAP (BioGRID) [PMID 24189400]; GLP1R (BioGRID) [PMID 23864651]; GPBP1L1 (IntAct/BioGRID) [PMID 28514442, 33961781]; GPR156 (IntAct/BioGRID) [PMID 28514442, 33961781]; GRB2 (IntAct/BioGRID) [PMID 12577067]; GRIN2A (BioGRID) [PMID 15254094]; GRIN2B (BioGRID/HPRD) [PMID 15254094]; GTSE1 (IntAct/BioGRID) [PMID 26496610]; GULP1 (IntAct/BioGRID) [PMID 26186194, 28514442, 33961781]; H2BC10 (IntAct/BioGRID) [PMID 32296183]; H2BC13 (IntAct/BioGRID) [PMID 32296183]; H2BC21 (IntAct/BioGRID) [PMID 32296183]; H2BC4 (IntAct/BioGRID) [PMID 32296183]; H2BC6 (IntAct/BioGRID) [PMID 32296183]; H2BC7 (IntAct/BioGRID) [PMID 32296183]; H2BC8 (IntAct/BioGRID) [PMID 32296183]; HAT1 (BioGRID) [PMID 26344197]; HDAC6 (BioGRID) [PMID 35676659]; HEXIM1 (BioGRID) [PMID 29845934]; HEXIM2 (IntAct/BioGRID) [PMID 32296183]; HNF4A (BIND) [PMID 14988562]; HNRNPA2B1 (IntAct/BioGRID) [PMID 24189400, 35271311]; HOOK2 (IntAct/BioGRID) [PMID 32073997].
AP2M1 interacts with HRAS (BioGRID) [PMID 30639242]; HSPA1A (BioGRID) [PMID 19380743, 24189400, 32687490]; HSPA1B (BioGRID) [PMID 19380743, 24189400, 32687490]; HSPA1L (BioGRID) [PMID 19380743]; HSPA6 (BioGRID) [PMID 19380743]; HSPA7 (BioGRID) [PMID 19380743, 24189400, 32687490]; HSPA8 (BioGRID) [PMID 19380743, 24189400]; HSPA9 (BioGRID) [PMID 19380743]; HTR6 (IntAct/BioGRID) [PMID 28298427]; IFITM1 (BioGRID) [PMID 34709727]; IFITM3 (BioGRID) [PMID 34709727]; IFNAR1 (BioGRID) [PMID 18056411, 18474601]; IKZF1 (IntAct/BioGRID/HPRD) [PMID 16189514]; INSYN1 (BioGRID) [PMID 33961781]; INTU (IntAct/BioGRID) [PMID 26186194, 28514442]; IQGAP1 (BioGRID) [PMID 19380743]; IRS2 (IntAct) [PMID 37219487]; ISG15 (BioGRID) [PMID 33024031]; ITGA2 (IntAct) [PMID 26779610]; ITGA4 (IntAct/BioGRID) [PMID 22623428, 26779610]; ITSN1 (IntAct/BioGRID) [PMID 26186194, 28514442, 32203420, 33961781, 35271311]; ITSN2 (IntAct/BioGRID) [PMID 26186194, 28514442, 33961781]; JUN (IntAct) [PMID 25609649]; KBTBD4 (BioGRID) [PMID 33417871]; KBTBD6 (BioGRID) [PMID 26186194].
AP2M1 interacts with KBTBD7 (IntAct/BioGRID) [PMID 26186194, 28514442, 33961781]; KCNJ11 (HPRD) [PMID 16902404]; KCNQ1 (BioGRID) [PMID 23529131]; KIAA0232 (BioGRID) [PMID 26186194]; KIF13A (IntAct/BioGRID) [PMID 26186194, 28514442, 33961781]; KIF14 (BioGRID) [PMID 31586073]; KNOP1 (IntAct/BioGRID) [PMID 32296183]; KRAS (BioGRID) [PMID 34079125]; KRR1 (HPRD) [PMID 12421765]; KRT1 (BioGRID) [PMID 19380743]; KRT10 (BioGRID) [PMID 19380743]; KRT14 (BioGRID) [PMID 19380743]; KRT16 (BioGRID) [PMID 19380743]; KRT17 (BioGRID) [PMID 19380743]; KRT2 (BioGRID) [PMID 19380743]; KRT3 (BioGRID) [PMID 19380743]; KRT5 (BioGRID) [PMID 19380743]; KRT6A (BioGRID) [PMID 19380743]; KRT6B (BioGRID) [PMID 19380743]; KRT73 (BioGRID) [PMID 19380743]; KRT77 (BioGRID) [PMID 19380743]; KRT79 (BioGRID) [PMID 19380743]; KRT9 (BioGRID) [PMID 19380743]; L1CAM (BIND) [PMID 15647482]; L1TD1 (IntAct) [PMID 25702638].
AP2M1 interacts with LAMP1 (BioGRID/HPRD) [PMID 7569928, 34079125]; LAMP2 (BioGRID) [PMID 34079125]; LAMP3 (BioGRID) [PMID 34079125]; LAMTOR1 (BioGRID) [PMID 34079125]; LHX2 (IntAct/BioGRID) [PMID 35140242]; LIMA1 (IntAct/BioGRID) [PMID 26496610]; LIN28A (IntAct) [PMID 34816099]; LMBRD2 (IntAct/BioGRID) [PMID 30021884]; LNX1 (BioGRID) [PMID 29121065]; LRPAP1 (BioGRID) [PMID 35831314]; LRRK2 (IntAct) [PMID 24725412, 31046837]; LTB4R2 (IntAct/BioGRID) [PMID 28298427]; LUC7L2 (BioGRID) [PMID 34133714]; LY9 (BioGRID/HPRD) [PMID 12621057]; LYPLA1 (HPRD) [PMID 15182197]; MAB21L2 (IntAct/BioGRID) [PMID 30833792]; MAB21L3 (IntAct/BioGRID) [PMID 32296183]; MAGEC2 (BioGRID) [PMID 19380743]; MAGED4 (IntAct/BioGRID) [PMID 26186194, 28514442, 33961781]; MAGED4B (IntAct/BioGRID) [PMID 26186194, 28514442, 33961781]; MAP1LC3A (BioGRID) [PMID 24067654]; MAP1LC3B (IntAct/BioGRID) [PMID 33545068, 34964704]; MAP3K9 (IntAct/BioGRID) [PMID 32707033]; MAP4 (BioGRID) [PMID 19380743]; MAPT (IntAct) [PMID 26269332, 32357304, 35063084].
AP2M1 interacts with MARK2 (IntAct/BioGRID) [PMID 26496610]; MASP1 (IntAct/BioGRID) [PMID 24189400]; MAT2A (BioGRID) [PMID 35831314]; MAT2B (BioGRID) [PMID 35831314]; MEA1 (IntAct/BioGRID) [PMID 19380743, 24189400, 26186194, 28514442, 33961781]; MECOM (BioGRID) [PMID 30462309]; MED4 (IntAct/BioGRID/HPRD) [PMID 16189514]; MEGF10 (IntAct/BioGRID/HPRD) [PMID 12421765, 17643423]; MEX3B (BioGRID) [PMID 29395067]; MEX3C (BioGRID) [PMID 28982131]; MFAP1 (IntAct/BioGRID) [PMID 32296183]; MIB1 (BioGRID) [PMID 31462741]; MPP1 (IntAct/BioGRID) [PMID 32296183]; MRPL58 (IntAct/BioGRID) [PMID 20186120]; MTDH (IntAct/BioGRID) [PMID 34591612]; MTMR4 (BioGRID) [PMID 27432908, 28675297]; MTURN (IntAct/BioGRID) [PMID 32296183]; MYC (BioGRID) [PMID 29467282, 35013218, 36424410]; MYH9 (IntAct/BioGRID) [PMID 26496610]; MYO18A (IntAct/BioGRID) [PMID 26496610]; MYO19 (IntAct/BioGRID) [PMID 26496610]; MYO6 (BioGRID) [PMID 26950368]; NAA11 (IntAct/BioGRID) [PMID 32296183]; NAA40 (BioGRID) [PMID 33916271]; NAGPA (IntAct/BioGRID) [PMID 26186194, 28514442, 33961781].
AP2M1 interacts with NAPA (IntAct) [PMID 28877994]; NAPG (IntAct) [PMID 28877994]; NCOR2 (BIND/BioGRID) [PMID 15604093]; NDRG1 (IntAct/BioGRID/HPRD) [PMID 17220478]; NECAP1 (IntAct/BioGRID/HPRD) [PMID 17762867, 19380743, 26186194, 28514442, 33961781, 35271311]; NECAP2 (IntAct/BioGRID) [PMID 19380743, 24189400, 26186194, 28514442, 33961781, 35271311]; NKAP (BioGRID) [PMID 26186194]; NKAPD1 (IntAct/BioGRID) [PMID 32296183]; NOS1AP (IntAct/BioGRID) [PMID 26186194, 28514442, 33961781]; NPC1 (BioGRID) [PMID 33144569]; NR2C2 (BioGRID) [PMID 30463901]; NRP1 (BioGRID) [PMID 34709727]; NUMB (IntAct/BioGRID) [PMID 23211419, 24189400, 26186194, 28514442, 33961781]; NUPR1 (BioGRID) [PMID 32780723]; OCRL (IntAct/BioGRID) [PMID 19536138, 25107275, 27173435]; OTUD6B (BioGRID) [PMID 26344197]; PAK2 (BioGRID) [PMID 35831314]; PATL1 (BioGRID) [PMID 29395067]; PCBP1 (IntAct/BioGRID) [PMID 27684187, 37219487]; PCNA (BioGRID) [PMID 35831314]; PDLIM7 (IntAct/BioGRID) [PMID 26496610]; PER1 (IntAct/BioGRID) [PMID 26186194, 28514442, 33961781]; PEX14 (IntAct/BioGRID) [PMID 26186194, 28514442, 33961781]; PEX5 (IntAct/BioGRID) [PMID 26186194, 28514442, 33961781]; PHGDH (IntAct) [PMID 28877994].
AP2M1 interacts with PICALM (IntAct/BioGRID) [PMID 24067654, 26496610]; PJA1 (IntAct/BioGRID) [PMID 26186194, 28514442, 33961781]; PJA2 (IntAct/BioGRID) [PMID 26186194, 28514442, 33961781]; PKD1L3 (IntAct/BioGRID) [PMID 30021884]; PLEKHA4 (BioGRID) [PMID 31091453]; PLEKHA7 (IntAct) [PMID 28877994]; PLEKHF2 (BioGRID) [PMID 35831314]; PLRG1 (BioGRID) [PMID 26344197]; PPHLN1 (IntAct/BioGRID) [PMID 26186194, 28514442, 33961781]; PPM1H (BioGRID) [PMID 35831314]; PPP1CB (IntAct/BioGRID) [PMID 26496610]; PPP6R2 (IntAct/BioGRID) [PMID 26186194, 28514442]; PRDM16 (BioGRID) [PMID 30462309]; PRKACB (IntAct/BioGRID) [PMID 26186194, 28514442, 33961781]; PRKAR1B (BioGRID) [PMID 26186194, 33961781]; PRKCZ (IntAct/BioGRID) [PMID 31980649]; PRKDC (BioGRID) [PMID 19380743]; PRKN (BioGRID) [PMID 35256949, 35509820]; PRPF18 (IntAct/BioGRID) [PMID 32296183]; PRPF38A (IntAct/BioGRID) [PMID 32296183]; PRPF38B (BioGRID) [PMID 35831314]; PRR13 (IntAct/BioGRID) [PMID 32296183]; PTS (IntAct/BioGRID) [PMID 32296183]; RAB7A (IntAct/BioGRID) [PMID 26496610]; RAC1 (BioGRID) [PMID 31871319].
AP2M1 interacts with RAC3 (BioGRID) [PMID 31871319]; RAF1 (BioGRID) [PMID 36244648]; RALBP1 (BIND/IntAct/BioGRID/HPRD) [PMID 10910768, 26186194, 28514442, 33961781, 35271311]; RALGAPA1 (IntAct/BioGRID) [PMID 26186194, 28514442, 33961781]; RAN (BioGRID) [PMID 35831314]; RARS1 (BioGRID) [PMID 35831314]; REPS1 (IntAct/BioGRID) [PMID 19380743, 24189400, 26186194, 28514442, 33961781]; REPS2 (IntAct/BioGRID) [PMID 28514442, 33961781]; REXO1 (IntAct/BioGRID) [PMID 26186194, 28514442, 33961781]; RHOB (BioGRID) [PMID 31871319]; RHOC (BioGRID) [PMID 31871319]; RHOG (IntAct) [PMID 33513601]; RHOH (BioGRID) [PMID 31871319]; RHOJ (BioGRID) [PMID 31871319]; RIGI (BioGRID) [PMID 32513696]; RIOK1 (BioGRID) [PMID 21081503]; RNF11 (BioGRID) [PMID 23751493]; RNF111 (BioGRID) [PMID 32296183]; RNF138 (BioGRID) [PMID 27684187]; RPL22 (IntAct/BioGRID) [PMID 32296183]; RPL38 (BioGRID) [PMID 21988832]; RPN1 (IntAct) [PMID 28877994]; RPRD1B (IntAct) [PMID 28877994]; RPS27A (IntAct/BioGRID) [PMID 24189400]; RPS6KA1 (BioGRID) [PMID 31678930].
AP2M1 interacts with RPS6KA2 (BioGRID) [PMID 31678930]; RPS6KA3 (BioGRID) [PMID 31678930]; RPSA (IntAct) [PMID 28877994]; RRBP1 (IntAct) [PMID 28877994]; RRP12 (IntAct/BioGRID) [PMID 12421765]; RSPH14 (IntAct/BioGRID/HPRD) [PMID 16189514, 32296183]; RSPRY1 (IntAct) [PMID 28877994]; RUNDC3A (IntAct/BioGRID/HPRD) [PMID 16189514, 28514442, 33961781]; RUVBL2 (BioGRID) [PMID 19380743]; SAFB (IntAct) [PMID 28877994]; SDC4 (IntAct) [PMID 28877994]; SEC13 (IntAct) [PMID 28877994]; SEC23A (IntAct) [PMID 28877994]; SEC23B (IntAct) [PMID 28877994]; SEC24C (IntAct) [PMID 28877994]; SEH1L (IntAct) [PMID 28877994]; SEMA7A (IntAct) [PMID 28877994]; SEPHS1 (IntAct) [PMID 28877994]; SEPTIN2 (IntAct) [PMID 28877994]; SEPTIN7 (IntAct) [PMID 28877994]; SERPINB12 (BioGRID) [PMID 19380743]; SERPINH1 (IntAct) [PMID 28877994]; SET (IntAct) [PMID 28877994]; SETD1A (IntAct) [PMID 28877994]; SF1 (IntAct) [PMID 28877994].
AP2M1 interacts with SF3B4 (HPRD) [PMID 16189514]; SFPQ (IntAct/BioGRID) [PMID 19380743, 28877994]; SFRP4 (IntAct/BioGRID) [PMID 24412244]; SGF29 (IntAct) [PMID 28877994]; SGIP1 (BioGRID) [PMID 33961781]; SGTA (IntAct) [PMID 28877994]; SH3GL1 (IntAct) [PMID 28877994]; SH3KBP1 (IntAct/BioGRID) [PMID 21725061, 28877994]; SHC1 (IntAct/BioGRID) [PMID 19380743, 24189400, 31980649]; SHC2 (BioGRID) [PMID 33961781]; SHKBP1 (IntAct) [PMID 28877994]; SIPA1L3 (IntAct) [PMID 28877994]; SLBP (IntAct) [PMID 28877994]; SLC25A4 (BioGRID) [PMID 24189400]; SLC25A41 (BioGRID) [PMID 26186194]; SLC25A5 (BioGRID) [PMID 24189400]; SLC25A6 (BioGRID) [PMID 24189400]; SLX4 (BioGRID) [PMID 37071664]; SMN1 (IntAct) [PMID 28877994]; SMN2 (IntAct) [PMID 28877994]; SMTN (IntAct) [PMID 28877994]; SNAP91 (HPRD) [PMID 17762867]; SNCA (IntAct/BioGRID) [PMID 18614564, 36634849]; SNRNP70 (IntAct) [PMID 28877994]; SNW1 (IntAct) [PMID 28877994].
AP2M1 interacts with SNX29 (IntAct/BioGRID) [PMID 26186194, 28514442, 33961781]; SNX9 (IntAct/BioGRID) [PMID 28514442, 28877994, 33961781]; SOCS6 (BioGRID) [PMID 28883622]; SORBS1 (IntAct) [PMID 28877994]; SORBS2 (IntAct) [PMID 28877994]; SOX2 (BioGRID) [PMID 34732716]; SPATS2 (BioGRID) [PMID 34133714]; SPECC1L (IntAct/BioGRID) [PMID 26186194, 28514442, 33961781]; SPG11 (IntAct) [PMID 36096339]; SPINT1 (IntAct) [PMID 28877994]; SPTAN1 (IntAct) [PMID 28877994]; SPTBN1 (IntAct/BioGRID) [PMID 19380743, 28877994]; SQSTM1 (IntAct) [PMID 28877994]; SRC (IntAct) [PMID 28877994]; SRRM2 (IntAct) [PMID 28877994]; SRRT (IntAct) [PMID 28877994]; SSR1 (IntAct) [PMID 28877994]; STAU1 (BioGRID) [PMID 23125841]; STK11 (IntAct/BioGRID) [PMID 20368287]; STOML2 (IntAct) [PMID 28877994]; STON2 (IntAct/BioGRID) [PMID 11454741, 19380743, 26186194, 28514442, 28877994, 33961781]; STX7 (BioGRID) [PMID 34079125]; STX8 (IntAct/BioGRID) [PMID 26186194, 28514442, 33961781]; SV2A (IntAct/BioGRID) [PMID 26186194, 28514442, 33961781]; SYNJ1 (IntAct/BioGRID/HPRD) [PMID 12057195, 17762867, 26186194, 28514442, 33961781].
AP2M1 interacts with SYNPO (IntAct/BioGRID) [PMID 26496610]; TASOR (BioGRID) [PMID 21988832]; TBC1D32 (BioGRID) [PMID 32060556]; TBC1D5 (IntAct/BioGRID) [PMID 16189514, 24603492, 31515488]; TES (BioGRID) [PMID 28378594]; TFAP2A (BioGRID) [PMID 12900408]; TGOLN2 (BIND/IntAct/BioGRID/HPRD) [PMID 10814565, 15254094, 15916959, 20603002, 29568061]; TIAM1 (IntAct) [PMID 35914814]; TIPARP (BioGRID) [PMID 35439318]; TMA16 (IntAct/BioGRID) [PMID 32296183]; TMEM59 (IntAct) [PMID 23376921]; TNKS (IntAct/BioGRID) [PMID 28514442, 33961781]; TNKS2 (IntAct/BioGRID) [PMID 26186194, 28514442, 33961781]; TNRC6A (BioGRID) [PMID 29395067]; TNRC6B (BioGRID) [PMID 29395067]; TNRC6C (BioGRID) [PMID 29395067]; TRIM25 (BioGRID) [PMID 29117863]; TRIM28 (BioGRID) [PMID 29955894]; TRIM67 (BioGRID) [PMID 36215168]; TRMT1 (BioGRID) [PMID 35831314]; TSSC4 (IntAct/BioGRID) [PMID 26186194, 28514442]; TUBA1A (BioGRID) [PMID 19380743]; TUBA1B (BioGRID) [PMID 24189400]; TUBA1C (BioGRID) [PMID 19380743]; TUBA4B (BioGRID) [PMID 19380743].
AP2M1 interacts with TUBB (BioGRID) [PMID 19380743, 24189400]; TUBB2A (BioGRID) [PMID 19380743]; TUBB3 (BioGRID) [PMID 19380743]; TUBB4B (BioGRID) [PMID 19380743]; UBA52 (IntAct) [PMID 24189400]; UBB (IntAct) [PMID 24189400]; UBC (IntAct/BioGRID) [PMID 19380743, 24189400, 28190767]; UBQLN2 (BioGRID) [PMID 30442662, 33277362]; UFL1 (BioGRID) [PMID 32807901]; USP15 (BioGRID) [PMID 33378683]; UTP25 (IntAct/BioGRID) [PMID 26186194, 28514442, 32296183, 33961781]; VCAM1 (IntAct/BioGRID) [PMID 19738201, 22623428]; VCP (BioGRID) [PMID 29599191]; WDFY1 (BioGRID) [PMID 35831314]; WNK3 (IntAct/BioGRID) [PMID 32707033]; XPO1 (BioGRID) [PMID 26673895, 35831314]; ZBTB8A (IntAct/BioGRID) [PMID 16189514]; ZBTB8B (HPRD) [PMID 16189514]; ZC3H18 (BioGRID) [PMID 29298432]; ZCCHC10 (BioGRID) [PMID 33961781]; ZDHHC5 (IntAct) [PMID 31402609]; ZNF581 (IntAct/BioGRID) [PMID 32296183]; ZNF746 (BioGRID) [PMID 25315684]; ZRANB1 (BioGRID) [PMID 35944360].
AP2M1 is in a complex with AP2A1 (IntAct) [PMID 10611976, 14681455, 29184887, 31671891]; AP2A2 (IntAct) [PMID 10611976, 14681455, 29184887, 31671891]; AP2B1 (IntAct/CORUM) [PMID 10611976, 12086608, 14681455, 29184887, 31671891]; AP2S1 (IntAct) [PMID 10611976, 14681455, 29184887, 31671891]; CACNG2 (CORUM) [PMID 24217640]; GRIA1 (CORUM) [PMID 24217640]; GRIA2 (CORUM) [PMID 24217640].